Aortic Valve Stenosis
Homo sapiens, Harmonizome dataset DisGeNET Gene-Disease Associations

An aortic valve disease that has_physical_basis_in incomplete opening of the aortic valve. (Human Disease Ontology, DOID_1712)

Link: https://www.disgenet.org/browser/0/1/0/C0003507
Set type: disease
Association: gene-disease associations curated from genetic association studies
Measurement: genetic association by data aggregation from genome-wide association and other genetic association studies

Genes (222):
EDNRA, GDF15, FTO, AMER1, SLC22A4, WIF1, CPB2, GATA4, PALMD, NKX2-5, DMD, NPPC, PPARGC1A, SNIP1, MMRN1, PIK3CB, PON1, CFB, OGN, BMP7, DDR1, METTL3, MLC1, ADAMTSL2, JAG1,
STS, ADAMTS10, B4GALT7, FLI1, FOS, VPS51, PPARG, TAB2, PDE5A, CNBP, AKAP12, LMNA, NPHP3, TNNI3, CRTAC1, CMA1, GATA6, SLC2A10, CTH, APOA1, GAPDH, ARHGAP31, IL6, SOD3, ITGAM,
THBS2, TNF, TGFB1, ACE, UTS2, NPPB, GLS, ALOX5, LPAR1, LOX, JARID2, CNP, RNLS, PCSK9, FCGR3A, CCL2, SMAD4, MMP14, KLF3, NOTCH2, AKT1, TRPV4, CLIC2, MAS1, ELN,
CRTC1, THOP1, BCL2, IL17RA, SMAD6, SDC1, LGALS3, CRYGC, HSPA4, STING1, SCG2, TNFSF11, NLRP6, IL10, EDN1, VWF, MMP3, ATP6AP2, SDC4, VDR, CTSS, MFN1, PLTP, CLTA, CCN2,
IL6R, SPP1, OGA, MPG, DKK1, MUC16, LTBP2, GUCY2D, C1QTNF9, CCDC22, ESR1, FLNC, ARSD, FBN1, KDR, CHGB, CBS, CRP, JUND, IGF1, GNPTG, JUN, RUNX2, MYH7, ESCO2,
TLR2, PIK3CD, EBP, MME, CRELD1, GATA5, ACTB, FH, NT5E, ENG, FGFR1, EHMT1, CYP11B2, ECE1, NR1I2, APOE, AGT, WASHC5, FOSB, CBL, APOB, PPP3CB, MPO, NINJ1, ADIPOQ,
APLN, PTPRC, IFIH1, HAAO, AHSG, PIK3CA, PIK3CG, ROBO4, PDPN, GLB1, PITX1, MYL7, OGT, ERBB4, ENTPD1, CTSA, ITGB3, RETN, MSTN, TTN, KRAS, MMP2, IDUA, CHDH, ENO3,
WT1, MMP9, NOTCH1, PTDSS1, HSPD1, GH1, SERPINE1, SIRT1, AGTR2, TNC, REN, TTR, CD86, JUNB, CYP24A1, NEK8, S100A9, LPA, KLF15, PSAP, HDAC6, SLC2A1, SYPL2, BSG, FCGR3B,
LGALS4, ACE2, LEP, ADAMTS13, BGN, TNNT2, MMP13, BCOR, PTPN1, CILP, CD14, CPOX, LOC102724560, LDLR, FOXF1, TNFRSF11B, NR2F2, CAD, FN1, S100B, CHST3, TBX22
